# CRMP1

Organism: Homo sapiens
Source: Enrichr library huMAP
Set type: proteins that physically interact with the named protein or belong to its complex
Resource: http://proteincomplexes.org/

Genes (14):
- CAMK2A (calcium/calmodulin dependent protein kinase II alpha)
- CAMK2B (calcium/calmodulin dependent protein kinase II beta)
- DCLK1 (doublecortin like kinase 1)
- DPYSL2 (dihydropyrimidinase like 2)
- DPYSL3 (dihydropyrimidinase like 3)
- GNAO1 (G protein subunit alpha o1)
- GNG2 (G protein subunit gamma 2)
- MAPT (microtubule associated protein tau)
- NCALD (neurocalcin delta)
- SNAP91 (synaptosome associated protein 91)
- SNCB (synuclein beta)
- STX1B (syntaxin 1B)
- SYN1 (synapsin I)
- VSNL1 (visinin like 1)
